Organism: Homo sapiens
Source: Enrichr library Rummagene signatures
Set type: gene sets mined from supplementary tables of open-access papers
Resource: https://rummagene.com/

Labelled up (35):
PRKACA, RPS6KB2, GSK3A, DAPK2, RPS6KA2, RPS6KB1, DYRK1B, NEK9, PAK2, WEE1, PRKCE, SGK1, PRKCD, UHMK1, PRKD1, IRAK1, CDK1, DAPK3, CDK5, DYRK2, CAMK1, HIPK2, RPS6KA3, GSK3B, MAPK9,
MTOR, AKT1, DAPK1, CDK17, CDK4, MAP2K1, PRKACB, MAPK14, BRAF, MAPKAPK2

Set: PMC9581534-elife-82669-supp7.xlsx-KEA up-downs-Kinase Enrichment Results Cluster Down In Both siCD81 And siCD44 Groups
Study: PMC9581534
